Disease: Hyperuricemia
Species: Homo sapiens
Database: Comparative Toxicogenomics Database
Identifier: MESH:D033461

Marker or mechanism genes (7):
- ABCG2 (ATP binding cassette subfamily G member 2 (JR blood group)): PMID 21821808
- SLC5A8 (solute carrier family 5 member 8): PMID 20589576
- ALDH16A1 (aldehyde dehydrogenase 16 family member A1): PMID 23348497
- SLC2A9 (solute carrier family 2 member 9): PMID 18989453
- XDH (xanthine dehydrogenase): PMID 29071757
- HPRT1 (hypoxanthine phosphoribosyltransferase 1): PMID 23348497
- TGFB1 (transforming growth factor beta 1): PMID 36850003

Therapeutic target genes (1):
- APLN (apelin): PMID 30710622
